Organism: Homo sapiens
Source: Probes & Drugs

Targets (4):
- ADORA2B (adenosine A2b receptor): biochemical pActivity 4.89
- ADORA3 (adenosine A3 receptor): biochemical pActivity 6.19
- ADORA2A (adenosine A2a receptor): biochemical pActivity 4.89
- ADORA1 (adenosine A1 receptor): biochemical pActivity 4.96; cellular pActivity 5.25

Compound: PD179554
